Organism: Homo sapiens
Source: Harmonizome dataset HPO Gene-Disease Associations
Set type: phenotype
Association: gene-phenotype associations by mapping disease genes to disease phenotypes
Measurement: association by data aggregation

Genes (18):
- AMER1 (APC membrane recruitment protein 1)
- CTC1 (CST telomere replication complex component 1)
- DKC1 (dyskerin pseudouridine synthase 1)
- LMNA (lamin A/C)
- NHP2 (NHP2 ribonucleoprotein)
- NOP10 (NOP10 ribonucleoprotein)
- PORCN (porcupine O-acyltransferase)
- RTEL1 (regulator of telomere elongation helicase 1)
- SLC29A3 (solute carrier family 29 member 3)
- TERC (telomerase RNA component)
- TERT (telomerase reverse transcriptase)
- TINF2 (TERF1 interacting nuclear factor 2)
- TNFRSF11B (TNF receptor superfamily member 11b)
- TRPV4 (transient receptor potential cation channel subfamily V member 4)
- USB1 (U6 snRNA biogenesis phosphodiesterase 1)
- VDR (vitamin D receptor)
- WRAP53 (WD repeat containing antisense to TP53)
- ZMPSTE24 (zinc metallopeptidase STE24)

Set: rough bone trabeculation
Link: http://compbio.charite.de/hpoweb/showterm?id=HP:0100670
